HP_DECREASED_SERUM_ZINC
Homo sapiens, MSigDB 2026.2.Hs, Human Phenotype Ontology

Decreased serum zinc. A reduced concentration of zinc in the blood. [HPO_CONTRIBUTOR:RGD_gthayman, PMID:16518702]

Exact source: HP:0031831

Members (6):
- COL7A1 (collagen type VII alpha 1 chain)
- IARS1 (isoleucyl-tRNA synthetase 1)
- MBTPS1 (membrane bound transcription factor peptidase, site 1)
- MMP1 (matrix metallopeptidase 1)
- SLC30A2 (solute carrier family 30 member 2)
- SLC39A4 (solute carrier family 39 member 4)
